Structure: ABplaappaa
Species: Caenorhabditis elegans
Database: WormBase anatomy annotations
Description: embryonic cell
Identifier: WBbt:0006466
Parent terms: is a embryonic cell

Genes expressed here (4):
- egl-18 (Putative transcription factor egl-18): WBPaper00004833
- elt-6 (Transcription factor elt-6): WBPaper00004833
- hcp-3 (Histone H3-like centromeric protein hcp-3): uncertain, WBPaper00005281
- ten-1 (EGF-like domain-containing protein;Teneurin-1;Tox-GHH domain-containing protein): WBPaper00025239

Genes expressed here: WBPaper00040986 (13):
die-1 ceh-41 mnm-2 cnd-1 ceh-43 C25D7.10 madf-10 nhr-49 eor-1 myrf-2 unc-130 rbm-26 zip-8
